# regulation of digestive system process (GO:0044058)

Organism: Mus musculus
Source: miEAA, GO Annotations indirect mature

microRNAs (18):
mmu-miR-1187, mmu-miR-185-5p, mmu-miR-24-3p, mmu-miR-297a-5p, mmu-miR-3473a, mmu-miR-466a-5p, mmu-miR-466d-5p, mmu-miR-466e-5p, mmu-miR-466h-5p, mmu-miR-466i-5p, mmu-miR-466j, mmu-miR-466k, mmu-miR-466l-5p, mmu-miR-466m-5p, mmu-miR-466n-5p, mmu-miR-466p-5p, mmu-miR-669m-5p, mmu-miR-882
